GO term: mitochondrial fission
Species: Drosophila melanogaster
Database: Gene Ontology annotations
Description: The division of a mitochondrion within a cell to form two or more separate mitochondrial compartments.
Identifier: GO:0000266
Synonyms: mitochondrial division
Parent terms: is a mitochondrion organization; is a organelle fission
Child terms with annotated genes: mitochondrial membrane fission (2)
Aspect: biological process
Evidence codes: IBA biological aspect of ancestor; IEA electronic annotation; IGI genetic interaction; IMP mutant phenotype; ISS sequence or structural similarity

Genes annotated directly (10):
- fog (folded gastrulation): involved in, IMP PMID:24101729
- Slc25A46a (Solute carrier family 25 member 46a): involved in, IBA
- park (parkin): involved in, IGI with Drp1 PMID:18230723; IGI with Marf PMID:18230723; IGI with Opa1 PMID:18230723
- Tango11 (Transport and Golgi organization 11): involved in, IMP PMID:36323236; ISS
- Drp1 (Dynamin related protein 1): involved in, IMP PMID:18799731; IMP PMID:27170313; IMP PMID:34295888; IGI with Pink1 PMID:35867795; 3 more
- Fis1 (Fission, mitochondrial 1): involved in, IEA; IBA
- Slc25A46b (Solute carrier family 25 member 46b): involved in, IBA
- Gdap1 (Gdap1): involved in, IBA; ISS PMID:25122658
- Pink1 (PTEN-induced putative kinase 1): involved in, IGI with Drp1 PMID:18230723; IGI with Marf PMID:18230723; IGI with Opa1 PMID:18230723; IGI with Drp1 PMID:18443288; 3 more
- CG7772 (uncharacterized protein): involved in, ISS; IBA
